Organism: Homo sapiens
Source: Harmonizome dataset Pathway Commons Protein-Protein Interactions
Set type: interacting protein
Association: protein-protein associations from low-throughput or high-throughput protein-protein interaction data
Measurement: association by data aggregation

Genes (78):
ACTB, ACTL6A, ACTN4, ACTR5, ACTR6, ACTR8, ADRM1, BRD8, CASTOR3P, DDB1, DDX24, DMAP1, EAF1, EP400, EPC1, EPC2, ERVK-19, H2AX, H4C6, ING3, INO80B, INO80C, INO80D, INO80E, KAT5,
MBD3, MCRS1, MEAF6, MORF4L1, MORF4L2, MRGBP, NFRKB, PLSCR4, POLR1A, PRKDC, PSMA1, PSMA2, PSMA3, PSMA4, PSMA5, PSMA6, PSMA7, PSMB1, PSMB2, PSMB4, PSMB5, PSMB6, PSMC1, PSMC2, PSMC3,
PSMC4, PSMC5, PSMC6, PSMD1, PSMD11, PSMD12, PSMD13, PSMD14, PSMD2, PSMD3, PSMD4, PSMD6, PSMD7, PSMD8, RUVBL1, RUVBL2, SRCAP, TCF3, TFPT, TRRAP, TUBA1A, TUBA1B, UBC, UCHL5, VPS72,
YEATS4, YY1, ZNHIT1

Gene set: INO80
INO80 complex subunit. This gene encodes a subunit of the chromatin remodeling complex, which is classified into subfamilies depending on sequence features apart from the conserved ATPase domain. This protein is the catalytic ATPase subunit of the INO80 chromatin remodeling complex, which is characterized by a DNA-binding domain. This protein is proposed to bind DNA and be recruited by the YY1 transcription factor to activate certain genes. Alternative splicing results in multiple transcript variants. [provided by RefSeq, Aug 2013] (NCBI Entrez Gene Database, 54617)
Link: http://www.ncbi.nlm.nih.gov/gene/54617
